Organism: Rattus norvegicus
Source: miEAA, miRBase Seed family mature

microRNAs (1):
rno-miR-380-5p

microRNA set: UGGUUGA
